# Gi/o-coupled serotonin receptor activity

Organism: Sus scrofa
Source: Gene Ontology annotations
Aspect: molecular function
Evidence codes: IEA electronic annotation

Combining with serotonin and transmitting the signal across the membrane by activation of the Gi/o subunit of an associated cytoplasmic heterotrimeric G protein complex. The Gi/o subunit subsequently inhibits adenylate cyclase and results in a decrease in cyclic AMP (cAMP) levels.

Genes annotated directly: enables, IEA (4):
HTR1A, HTR1E, HTR1F, HTR1B

Identifier: GO:0001586
Synonyms: 5-HT1 receptor activity; serotonin receptor activity, coupled via Gi/o
Parent terms: is a G protein-coupled serotonin receptor activity
